GO term: protein tyrosine kinase activity
Species: Xenopus tropicalis
Database: Gene Ontology annotations
Description: Catalysis of the reaction: ATP + a protein tyrosine = ADP + protein tyrosine phosphate.
Identifier: GO:0004713
Synonyms: protein-tyrosine kinase activity
Parent terms: is a protein kinase activity
Child terms with annotated genes: transmembrane receptor protein tyrosine kinase activity (63); non-membrane spanning protein tyrosine kinase activity (44); histone H2AXY142 kinase activity (1)
Aspect: molecular function
Evidence codes: IBA biological aspect of ancestor; IEA electronic annotation; ISS sequence or structural similarity

Genes annotated directly (1):
- dyrk1a (dual specificity tyrosine-(Y)-phosphorylation regulated kinase 1A): enables, ISS; IEA

Genes annotated directly: enables, IEA (78):
- csk (C-terminal Src kinase)
- axl (AXL receptor tyrosine kinase)
- epha3 (EPH receptor A3)
- flt1 (fms-related tyrosine kinase 1)
- LOC100494929 (ephrin type-A receptor 3)
- ntrk3 (neurotrophic receptor tyrosine kinase 3)
- ntrk2 (neurotrophic receptor tyrosine kinase 2)
- baz1b (bromodomain adjacent to zinc finger domain 1B)
- pdgfrb (platelet-derived growth factor receptor, beta polypeptide)
- LOC116412410 (ribosomal protein S6 kinase alpha-4-like)
- ptk2b (protein tyrosine kinase 2 beta)
- tie1 (tyrosine kinase with immunoglobulin like and EGF like domains 1)
- fgfr4 (fibroblast growth factor receptor 4)
- flt3 (fms related tyrosine kinase 3)
- csf1r (colony stimulating factor 1 receptor)
- kdr (kinase insert domain receptor)
- rps6ka4l (ribosomal protein S6 kinase A4 like)
- frk (fyn related Src family tyrosine kinase)
- epha5 (EPH receptor A5)
- alk (ALK receptor tyrosine kinase)
- igf1r (insulin like growth factor 1 receptor)
- epha7 (EPH receptor A7)
- erbb3 (erb-b2 receptor tyrosine kinase 3)
- jak1 (Janus kinase 1 (a protein tyrosine kinase))
- yes1 (YES proto-oncogene 1, Src family tyrosine kinase)
- hck (HCK proto-oncogene, Src family tyrosine kinase)
- tnk2 (tyrosine kinase, non-receptor, 2)
- insr (insulin receptor)
- ptk2 (protein tyrosine kinase 2)
- erbb2 (erb-b2 receptor tyrosine kinase 2)
- tek (TEK receptor tyrosine kinase)
- ddr2 (discoidin domain receptor tyrosine kinase 2)
- met (MET proto-oncogene, receptor tyrosine kinase)
- epha8 (EPH receptor A8)
- ltk (leukocyte receptor tyrosine kinase)
- jak2 (Janus kinase 2 (a protein tyrosine kinase))
- egfr (epidermal growth factor receptor)
- fgfr3 (fibroblast growth factor receptor 3 (achondroplasia, thanatophoric dwarfism))
- fgr (FGR proto-oncogene, Src family tyrosine kinase)
- ddr2l (discoidin domain receptor tyrosine kinase 2 like)
- tyk2 (tyrosine kinase 2)
- epha4 (EPH receptor A4)
- tec (tec protein tyrosine kinase)
- epha6 (EPH receptor A6)
- ephb1 (EPH receptor B1)
- tyro3 (TYRO3 protein tyrosine kinase)
- pdgfra (platelet derived growth factor receptor alpha)
- musk (muscle associated receptor tyrosine kinase)
- matk (megakaryocyte-associated tyrosine kinase)
- LOC116407994 (serine/threonine-protein kinase N2-like)
- blk (BLK proto-oncogene, Src family tyrosine kinase)
- mertk (MER proto-oncogene, tyrosine kinase)
- ephb3 (EPH receptor B3)
- lyn (LYN proto-oncogene, Src family tyrosine kinase)
- kdrl (kinase insert domain receptor like)
- src (SRC proto-oncogene, non-receptor tyrosine kinase)
- ret (ret proto-oncogene)
- fer (fer (fps/fes related) tyrosine kinase)
- btk (Bruton tyrosine kinase)
- insrr (insulin receptor related receptor)
- jak3 (Janus kinase 3 (a protein tyrosine kinase, leukocyte))
- LOC100491469 (tyrosine-protein kinase Srms)
- ros1 (ROS proto-oncogene 1, receptor tyrosine kinase)
- itk (IL2-inducible T cell kinase)
- ntrk1 (neurotrophic receptor tyrosine kinase 1)
- dstyk (dual serine/threonine and tyrosine protein kinase)
- ephb4 (EPH receptor B4)
- ddr1 (discoidin domain receptor tyrosine kinase 1)
- fgfr1 (fibroblast growth factor receptor 1)
- flt4 (fms related tyrosine kinase 4)
- lck (LCK proto-oncogene, Src family tyrosine kinase)
- fgfr2 (fibroblast growth factor receptor 2)
- fyn (FYN proto-oncogene, Src family tyrosine kinase)
- epha2 (EPH receptor A2)
- ptk6 (protein tyrosine kinase 6)
- kit (KIT proto-oncogene receptor tyrosine kinase)
- erbb4 (erb-b2 receptor tyrosine kinase 4)
- LOC101733045 (tyrosine-protein kinase SRK2-like)

Genes annotated directly: enables, IEA; IBA (7):
abl1, abl2, fes, syk, tnk2l, wee2, zap70

Genes annotated directly: enables, IBA (9):
aatk, chn2, clk1, clk2, clk3, hipk1, hipk2, hipk3, wee1

Further genes annotated to more specific terms (23):
LOC108645842, fgfrl1, styk1, srms.2, ror2, LOC100493453, nrp2, nrp1, stk16, mtor, melk, ephb2, LOC116412185, epha10, ptk7, ephb6, eif2ak3, pkdcc.2, ryk, LOC100491133, LOC101731824, LOC100488704, pkdcc
